positive regulation of nuclear mRNA surveillance of meiosis-specific transcripts
Schizosaccharomyces pombe, Gene Ontology annotations

Any process that activates or increases the frequency, rate or extent of degradation of meiosis-specific nuclear transcribed transcripts during vegetative growth, by a mechanism that requires determinant of selective removal (DSR) sequences in the targeted mRNAs and involves a YTH family protein.

Identifier: GO:0120272
Synonyms: positive regulation of nuclear-transcribed mRNA catabolic process, meiosis-specific transcripts
Parent terms: is a positive regulation of mRNA catabolic process; is a regulation of nuclear mRNA surveillance of meiosis-specific transcripts
Regulates: positively regulates nuclear mRNA surveillance of meiosis-specific transcripts
Aspect: biological process
Evidence codes: IMP mutant phenotype

Genes annotated directly (1):
- tor2 (TORC1 serine/threonine protein kinase Tor2): involved in, IMP PMID:33574613
